Organism: Caenorhabditis elegans
Source: Gene Ontology annotations
Aspect: biological process
Evidence codes: IMP mutant phenotype

Genes annotated directly (1):
- qui-1 (Protein qui-1): involved in, IMP (has input quinine) PMID:14988722

GO term: response to alkaloid
Any process that results in a change in state or activity of a cell or an organism (in terms of movement, secretion, enzyme production, gene expression, etc.) as a result of an alkaloid stimulus. Alkaloids are a large group of nitrogenous substances found in naturally in plants, many of which have extracts that are pharmacologically active.
Identifier: GO:0043279
Parent terms: is a response to nitrogen compound
